# ZNF585B

Organism: Homo sapiens
Source: miEAA, miRTarBase mature

microRNAs (83):
- hsa-miR-103a-2-5p
- hsa-miR-103a-3p
- hsa-miR-107
- hsa-miR-1225-3p
- hsa-miR-1233-3p
- hsa-miR-1247-3p
- hsa-miR-1257
- hsa-miR-1261
- hsa-miR-1323
- hsa-miR-139-3p
- hsa-miR-15a-5p
- hsa-miR-15b-5p
- hsa-miR-16-5p
- hsa-miR-1827
- hsa-miR-18a-5p
- hsa-miR-18b-5p
- hsa-miR-195-5p
- hsa-miR-199a-3p
- hsa-miR-199b-3p
- hsa-miR-205-5p
- hsa-miR-219b-3p
- hsa-miR-222-5p
- hsa-miR-224-5p
- hsa-miR-302f
- hsa-miR-3065-5p
- hsa-miR-3121-5p
- hsa-miR-3129-5p
- hsa-miR-362-5p
- hsa-miR-3664-3p
- hsa-miR-377-5p
- hsa-miR-3929
- hsa-miR-3940-3p
- hsa-miR-424-5p
- hsa-miR-4426
- hsa-miR-4433a-3p
- hsa-miR-4468
- hsa-miR-4478
- hsa-miR-455-3p
- hsa-miR-4640-5p
- hsa-miR-4647
- hsa-miR-4649-3p
- hsa-miR-4662b
- hsa-miR-4695-5p
- hsa-miR-4722-5p
- hsa-miR-4726-5p
- hsa-miR-4735-3p
- hsa-miR-4768-3p
- hsa-miR-4790-3p
- hsa-miR-485-5p
- hsa-miR-497-5p
- hsa-miR-500b-5p
- hsa-miR-501-5p
- hsa-miR-510-5p
- hsa-miR-512-5p
- hsa-miR-548o-3p
- hsa-miR-5582-3p
- hsa-miR-5690
- hsa-miR-5692a
- hsa-miR-601
- hsa-miR-6079
- hsa-miR-6086
- hsa-miR-6499-3p
- hsa-miR-6508-3p
- hsa-miR-6516-5p
- hsa-miR-665
- hsa-miR-671-5p
- hsa-miR-6746-5p
- hsa-miR-6800-5p
- hsa-miR-6807-5p
- hsa-miR-6808-5p
- hsa-miR-6828-5p
- hsa-miR-6838-5p
- hsa-miR-6843-3p
- hsa-miR-6844
- hsa-miR-6848-3p
- hsa-miR-6884-5p
- hsa-miR-6893-5p
- hsa-miR-7159-5p
- hsa-miR-7160-5p
- hsa-miR-7977
- hsa-miR-890
- hsa-miR-936
- hsa-miR-940
